GO term: glucagon-like peptide 1 receptor activity
Species: Macaca mulatta
Database: Gene Ontology annotations
Description: Combining with glucagon-like peptide 1 and transmitting the signal across the membrane by activating an associated G-protein.
Identifier: GO:0044508
Parent terms: is a G protein-coupled peptide receptor activity
Aspect: molecular function
Evidence codes: IBA biological aspect of ancestor; IEA electronic annotation

Genes annotated directly (1):
- GLP1R (glucagon like peptide 1 receptor): enables, IBA; IEA
